punctate palmoplantar keratoderma type III
Homo sapiens, GenCC gene-disease validity submissions

Identifier: MONDO:0007047

Genes (1):
- CCDC91 (coiled-coil domain containing 91): supportive (autosomal dominant, Orphanet) PMID:38627542
